Organism: Danio rerio
Source: Gene Ontology annotations
Aspect: biological process
Evidence codes: IMP mutant phenotype

Genes annotated directly (1):
- vps51 (VPS51 subunit of GARP complex): acts upstream of or within, IMP PMID:16581006

Further genes annotated to more specific terms (1):
npc1

GO term: lipid digestion
The whole of the physical, chemical, and biochemical processes carried out by living organisms to break down ingested lipids into components that may be easily absorbed and directed into metabolism.
Identifier: GO:0044241
Parent terms: is a digestion
Child terms with annotated genes: intestinal cholesterol absorption (1)
